# REST (RE1 silencing transcription factor) (part 5 of 8)

Organism: Homo sapiens
Source: UniBind robust binding sites
Method: ChIP-seq peaks with a well-placed motif match, within 1000 bases of a transcription start site; from most of the collection's experiments

Genes with a site, most supported first, continued:
ENSG00000280160, AC026471.1, VPS35, ENSG00000260782, ABCC12, LOC124900375, IRX5, ENSG00000289307, MT1E, NUP93, NUP93-DT, SETD6, ENSG00000289004, CMTM4, PDP2, B3GNT9, FHOD1, ZDHHC1, HSD11B2, AC009061.1, GFOD2, MIR6773, ZFP90, TANGO6, SNTB2,
VPS4A, NOB1, DDX19A, DDX19A-DT, FCSK, ZNF19, PHLPP2, AC009097.4, AC009053.2, MLKL, LDHD, ENSG00000287194, LINC02125, MAF, TAF1C, USP10, C16orf95, C16orf95-DT, SLC7A5, APRT, GALNS, TRAPPC2L, CBFA2T3, ZNF778, ZNF778-DT,
SPATA2L, VPS9D1-AS1, MYO1C, AC090617.1, CTNS, SHPK, ENSG00000262304, SPNS2, ENSG00000229782, ARRB2, GLTPD2, PSMB6, PIMREG, RNASEK, SLC16A13, DVL2, CHRNB1, FXR2, ALOXE3, ENSG00000263620, PFAS, NTN1, TMEM220, TMEM220-AS1, ENSG00000285220,
HS3ST3B1, ENSG00000251537, AC005324.5, ZNF286A, ENSG00000255104, ADORA2B, PIGL, TRPV2, SNHG29, ENSG00000277108, ZNF624, AC098850.2, PLD6, RASD1, AC007952.4, SNORD3D, AC115989.1, AC015726.2, SPECC1-DT, KSR1, POLDIP2, VMA12, ENSG00000258924, SLC46A1, AC015917.2,
PIGS, NEK8, SSH2, BLMH, ENSG00000126861, LRRC37B, LNCMB1, PSMD11, LOC101927369, DHRS11, AC243571.2, DDX52, MRPL45, MIR4734, AC006449.6, CDK12, PGAP3, ERBB2, ORMDL3, LRRC3C, AC090844.2, PSMD3, KRT10-AS1, KRTAP4-9, P3H4,
NAGLU, ENSG00000266929, AC100793.2, BECN1, MIR6781, AARSD1, PTGES3L-AARSD1, RUNDC1, PTGES3L, ENSG00000267340, LSM12, FZD2, ARHGAP27, ENSG00000291175, SP2, ENSG00000264920, HOXB5, SNF8, ENSG00000289021, DLX4, H1-9P, AC005920.1, AC005920.3, TMEM100, C17orf67,
SCPEP1, DYNLL2, DYNLL2-DT, TSPOAP1, RNF43, ENSG00000285897, Metazoa_SRP, HEATR6, ENSG00000267416, AC025048.7, LINC02875, BRIP1, METTL2A, MRC2, AC005828.4, ENSG00000279369, ENSG00000259333, RGS9, COG1, VCF1, MTNAP1, TMEM94, AC087289.5, RNF157-AS1, FOXJ1,
SPHK1, TMC6, BIRC5, ENSG00000267676, TIMP2, CANT1, C1QTNF1, CBX2, CBX8, CCDC40, ARHGDIA, PCYT2, PYCR1, LRRC45, CENPX, AC129510.1, AC132872.2, CSNK1D, ENSG00000287737, ENSG00000279613, RAB40B, ENSG00000289945, LPIN2, RAB12, MTCL1,
ANKRD12, VAPA, LINC01254, MPPE1, AP001269.4, SPIRE1, CYP4F35P, RIOK3, KCTD1, DSG2, SMAD7, C18orf32, AC100778.3, MIR1539, CXXC1, SKA1, NEDD4L, MALT1, MALT1-AS1, AC090409.1, TSHZ1, ZNF516-DT, HSBP1L1, PARD6G-AS1, RNF126,
AC004156.1, CFD, R3HDM4, KISS1R, ABCA7, ARHGAP45, DAZAP1, SPPL2B, LSM7, SGTA, THOP1, NFIC, PIAS4, SIRT6, ANKRD24, STAP2, ENSG00000267314, SLC25A23, TNFSF9, ENSG00000267852, ENSG00000268614, CERS4, ZNF266, ENSG00000287275, ZNF561,
ZNF561-AS1, OLFM2, MIR4322, ICAM5, ATG4D, ENSG00000289985, ZNF69, ZNF20, WDR83OS, ENSG00000269590, HOOK2, NACC1, ENSG00000267519, PODNL1, DCAF15, IL27RA, AC022098.2, LOC124904642, ADGRE2, BRD4, LOC124904643, AP1M1, AC020911.3, C19orf44, CALR3,
SMIM7, ENSG00000268790, OCEL1, BABAM1, ENSG00000269307, SLC27A1, PGLS, PGLS-DT, NIBAN3, MAP1S, PIK3R2, ENSG00000268173, RAB3A, FKBP8, SUGP2, ARMC6, SUGP1, MAU2, ZNF681, PDCD5, ENSG00000290058, PDCD2L, ZNF599, ZNF792, ENSG00000288942,
HAUS5, HAUS5-DT, IGFLR1, U2AF1L4, ENSG00000188223, PSENEN, ENSG00000267120, PROSER3, ENSG00000280023, ENSG00000266973, ZNF790, ZNF345, ENSG00000291239, ZNF793, ZNF793-AS1, ZNF540, ZNF571, DPF1, AC005625.1, MAP4K1, EIF3K, AC104534.1, MIR4530, DYRK1B, ZNF780A,
AC005614.1, ENSG00000269749, VN1R96P, PRX, SERTAD3, SERTAD3-AS1, COQ8B, B9D2, CEACAM21, LYPD4, DEDD2, PAFAH1B3, PRR19, ETHE1, ZNF428, ZNF45, ZNF221, ZNF155, ZNF223, ZNF224, PVR, CEACAM16-AS1, BCL3, APOE, CLASRP,
CKM, FOSB, FBXO46, SYMPK, IRF2BP1, AC011484.1, CCDC9, BICRA, AC010519.1, BICRA-AS2, CARD8-AS1, AC022154.1, DBP, SEC1P, PPP1R15A, AC026803.2, GYS1, RUVBL2, SNORD35B, TBC1D17, AKT1S1, ENSG00000287001, NR1H2, AC008655.2, AC008750.5,
CLDND2, SIGLEC10, ZNF649, ZNF613, ZNF480, AC010320.3, LOC137778871, ZNF611, ZNF320, ZNF888, ENSG00000269646, EPS8L1, TNNT1, ENSG00000267110, DNAAF3, LOC124904795, RPL28, ENSG00000279063, ZNF628, ENSG00000269859, AC008735.1, EPN1, AC008735.2, ZNF583, ZNF264,
ZNF460, ZNF460-AS1, ZNF416, ZNF211, ZNF552, ZNF606, ZNF606-AS1, A1BG-AS1, ZNF324, SH3YL1, ACP1, ADI1, LOC124907725, COLEC11, ENSG00000236790, KIDINS220, MBOAT2, ENSG00000290023, RAD51AP2, LAPTM4A, SDC1, HS1BP3, PFN4, ENSG00000276087, ITSN2,
NCOA1, DNAJC27, DNAJC27-AS1, CENPA, MAPRE3, CCDC121, GPN1, RASGRP3, NDUFAF7, CEBPZ, SRSF7, THUMPD2, COX7A2L, DYNC2LI1, LRPPRC, ENSG00000288707, PRKCE, SOCS5, CFAP36, VRK2, AC068193.1, ENSG00000213486, FAM161A, ENSG00000289247, OTX1,
ENSG00000228872, LGALSL, ENSG00000223935, LINC02579, LINC02245, CEP68, RAB1A, C1D, ADD2, RAB11FIP5, AC010913.1, PRADC1, DGUOK-AS1, TET3, AC073046.1, INO80B, INO80B-WBP1, MOGS, AC005041.5, AUP1, HTRA2, HK2, POLE4, EVA1A, CTNNA2,
SUCLG1, ENSG00000289076, AC022210.2, SH2D6, AC021188.1, ITPRIPL1, KANSL3, ANKRD39, ACTR1B, LOC124900516, INPP4A, MGAT4A, TBC1D8-AS1, IL18R1, MRPS9, MRPS9-AS2, ST6GAL2, LIMS1-AS1, CCDC138, BUB1, LOC105373554, TMEM87B, AC093675.1, AC104653.2, ACTR3,
AC110769.2, ACTR3-AS1, INSIG2, TMEM37, TMEM177, RALB, GYPC, GPR17, ENSG00000234398, GPR39, MIR3679, CXCR4, KYNU, ZEB2-AS1, ENSG00000277444, ARL5A, RPRM, GALNT13, CCDC148, TANC1, WDSUB1, CD302, AC009961.4, FIGN, B3GALT1,
AC073050.1, DLX2, ITGA6, AC078883.2, LINC01305, GPR155, ENSG00000226853, OSBPL6, NEUROD1, DNAJC10, DUSP19, MFSD6, ENSG00000233766, HECW2, PGAP1, SF3B1, HSPE1, HSPE1-MOB4, SPATS2L, NDUFB3, HYCC2, FZD7, AC069148.1, AC064836.3, FAM117B,
ICA1L, ENSG00000277502, CCNYL1, RPE, LANCL1, MREG, PECR, TMEM169, SMARCAL1, ENSG00000235042, CATIP-AS1, STK16, GLB1L, TUBA4A, INHA, AC079834.2, AGFG1, MIR5703, ENSG00000279964, ENSG00000289157, ARMC9, LINC00471, ALPP, GIGYF2, INPP5D,
ATG16L1, DGKD, USP40, SH3BP4, ENSG00000274346, SNED1, LOC105373974, IDH3B, ENSG00000228293, MRPS26, DDRGK1, DNAAF9, LINC01730, AL133396.2, SLC23A2, CRLS1, FERMT1, TMX4, ENSG00000229766, FLRT3, SNRPB2, AL034428.1, DZANK1, POLR3F, SMIM26,
ENSG00000284776, NAA20, XRN2, AL117332.1, LOC284788, LOC105372564, LINC01431, ABHD12, FRG1BP, NOL4L, ENSG00000286311, COMMD7, ENSG00000285382, NECAB3, AL121906.1, XPOTP1, AL356652.1, UQCC1, CEP250, DSN1, MROH8, RPN2, CTNNBL1, LBP, RALGAPB,
MAFB, LPIN3, GDAP1L1, TTPAL, ADA, STK4, STK4-DT, RNU6ATAC38P, DNTTIP1, WFDC3, TNNC2, SNX21, ACOT8, ZSWIM3, CD40, SLC35H1, LOC124904917, ENSG00000234967, SLC9A8, LINC01275, ZNF217, ENSG00000287886, CASS4, RTF2, RBM38,
NKILA, VAPB, PPP1R3D, PSMA7, SS18L1, OGFR-AS1, TCFL5, ENSG00000272259, KCNQ2, PTK6, ENSG00000273047, DNAJC5, ZNF512B, OPRL1, RGS19, HSPA13, AP001172.2, BTG3, NCAM2, LTN1, SCAF4, IFNAR2, IFNAR1, ENSG00000289238, ENSG00000289939,
ENSG00000237945, CLDN14, HLCS-AS1, AP001437.1, ENSG00000205622, PSMG1, HMGN1, RIPK4, ENSG00000289513, PRDM15, AIRE, SUMO3, SLX9, LINC01547, POFUT2, LOC101928796, COL6A1, USP18, CLTCL1, ENSG00000287146, SEPTIN5, TANGO2, DGCR6L, AC007663.3, BCRP2,
PPM1F, IGLV6-57, PRAME, PRAME-AS, BCR, BCRP8, ZDHHC8BP, GUSBP11, ENSG00000290440, SLC2A11, AP000350.5, CRYBB2P1, Z99774.1, MIATNB, ENSG00000275942, ENSG00000276991, ZNRF3, AC004882.3, MTMR3, SEC14L2, MTFP1, GAL3ST1, SLC35E4, MORC2, TUG1,
PISD, RTCB, LINC01399, TOM1, AL008635.1, MYH9-DT, ENSG00000287236, APOBEC3C, ENSG00000284554, APOBEC3F, LOC124905119, RPS19BP1, GRAP2, ST13, XPNPEP3, POLR3H, CSDC2, LOC105373044, CCDC134, AL021878.2, ENSG00000182057, LINC01315, PARVB, RTL6, SIRAL2,
PPARA, CERK, BX539320.1, MOV10L1, SELENOO, TRABD-AS1, CR559946.1, SBF1, ADM2, TYMP, CIMAP1B, CHKB, CHKB-DT, CRBN, ITPR1-DT, OGG1, TTLL3, RPUSD3, PRRT3, NR2C2, FGD5-AS1, RBSN, ENSG00000289750, ANKRD28, SATB1,
UBE2E1, RARB, SLC4A7, RBMS3-AS3, TGFBR2, ZNF860, GOLGA4, GOLGA4-AS1, ITGA9-AS1, ACAA1, DDTP1, ZBTB47, HIGD1A, ENSG00000280571, C3orf86P, ZNF852, ENSG00000277509, ZKSCAN7, ZNF35, FYCO1, ENSG00000288717, CCDC12, CCDC51, TMA7, IP6K2,
USP19, KLHDC8B, C3orf62, INKA1, MST1R, AC105935.1, RBM5, SEMA3B, MIR6872, HYAL2, ENSG00000235058, TMEM115, CISH, MANF, ENSG00000288988, TEX264, LOC124906237, TWF2, PPM1M, ITIH4-AS1, SFMBT1, ENSG00000280417, CCDC66, ENSG00000272146, PXK,
FAM107A, FHIT, SUCLG2-DT, TMF1, UBA3, FRMD4B, ENSG00000270562, SHQ1, DCBLD2, AC091212.1, NIT2, LINC01990, NECTIN3, ENSG00000242242, PLCXD2, COX17, KPNA1, LOC107984000, SLC49A4, SEC22A, HACD2, ENSG00000239523, TXNRD3, CHCHD6, TMCC1-DT,
LOC124906284, PIK3R4, ASTE1, NEK11, DNAJC13, UBA5, ACAD11, NPHP3, NPHP3-AS1, NPHP3-ACAD11, SRPRB, AC080128.2, COPB2, COPB2-DT, ZBTB38, RASA2, MLF1, MLF1-DT, AC069243.1, GPR160, PHC3, CLDN11, ENSG00000285218, TNIK, ENSG00000279673,
TBL1XR1, LINC02015, PIK3CA, PIK3CA-DT, ZNF639, MFN1, USP13, SOX2-OT, MCF2L2, VWA5B2, RFC4, P3H2, P3H2-AS1, LINC02026, CPN2, ACAP2, PIGZ, MELTF, LRCH3, ATP5ME, MYL5, PCGF3, IDUA, LETM1, NICOL1,
ZFYVE28, CFAP99, ADD1, MSX1, MAN2B2, TADA2B, CFAP184, ENSG00000245468, ABLIM2, SH3TC1, ENSG00000287154, QDPR, SMIM20, TBC1D19, STIM2, STIM2-AS1, ARAP2-AS1, FAM114A1, MIR574, NSUN7, SLC30A9, KCTD8, DCUN1D4, SCFD2, CHIC2,
ENSG00000287534, KIT, CRACD, ENSG00000283156, ENSG00000290817, UBA6, UBA6-DT, SULT1B1, CXCL1, EREG, PAQR3, ENSG00000249307, ANTXR2, PRDM8, PLAC8, HPSE, ARHGAP24, MAPK10, PTPN13, KLHL8, PPM1K, PPM1K-DT, SNCA, SNCA-AS1, RAP1GDS1,
DNAJB14, ENSG00000248161, MANBA, DKK2, CYP2U1-AS1, HADH, LEF1, LEF1-AS1, OSTC, MCUB, PLA2G12A, UGT8, PRSS12, SYNPO2, PGRMC2, LOC101927259, AC078850.2, ELMOD2, ENSG00000245112, SMAD1, ARHGAP10, TRIM2, ENSG00000287770, HPF1, HAND2-AS1,
LOC105377543, NEIL3, ENSG00000289951, DCTD, ING2, AC099343.2, ENSG00000286256, SNX25, FAT1, SDHA, CCDC127, ENSG00000286001, LINC02982, TERT, CLPTM1L, ENSG00000286388, LINC02236, ANKRD33B, BASP1-AS1, ENSG00000250587, DNAJC21, CPLANE1, CPLANE1-AS1, ENSG00000248216, LIFR,
LIFR-AS1, MIR3650, C9, PRKAA1, ENSG00000288911, MROH2B, ENSG00000286656, ENSG00000289206, MOCS2, MOCS2-DT, PDE4D-AS1, ERCC8, SMIM15, ENSG00000251279, IPO11, SREK1IP1, CWC27, ENSG00000215006, FCHO2, ENSG00000272081, WDR41, MTX3, MSH3, DHFR, CKMT2,
SSBP2, TMEM161B, TMEM161B-DT, MEF2C-AS1, ARRDC3, NR2F1, RHOBTB3, AC008840.1, FABP5P5, AC008592.2, MACIR, WDR36, AC008572.1, NREP, PGGT1B, AC008494.3, HSD17B4, SNX24, MARCHF3, C5orf63, ENSG00000279446, ADAMTS19, ENSG00000249421, HINT1, SLC22A5,
MIR3936HG, KIF3A, CCNI2, LINC01843, PITX1-AS1, ENSG00000277524, ENSG00000271196, CXXC5, NRG2, SLC4A9, CD14, IK, NDUFA2, MIR3655, ZMAT2, PCDHA8, AC005609.4, SH3RF2, GRXCR2, POU4F3, TCERG1, SH3TC2, MIR584, SH3TC2-DT, SMIM3,
GM2A, IL12B, ENSG00000249738, FBXW11, ENSG00000288799, UBTD2, RPL26L1, RPL26L1-AS1, ATP6V0E1, FAM193B, ENSG00000272459, ZNF354A, ZNF354B, ZNF879, MAPK9, MAPK9-DT, ENSG00000250222, GMDS, GMDS-DT, BPHL, ENSG00000217566, CDYL, CDYL-AS1, LYRM4-AS1, NRN1,
AL031123.2, DSP, DSP-AS1, ENSG00000217746, PAK1IP1, C6orf52, NEDD9, TMEM170B, HIVEP1, PHACTR1, JARID2-AS1, ATXN1, ENSG00000229931, ENSG00000289863, TPMT, MBOAT1, ENSG00000227803, AL512380.2, TDP2, ACOT13, ENSG00000288851, CMAHP, CARMIL1, H3C3, ENSG00000290055,
LINC00240, POM121L2, LINC01012, ZSCAN16, ENSG00000225173, HLA-H, ENSG00000230521, TRIM39, HCG18, ENSG00000270604, LINC02569, GTF2H4, ENSG00000288473, PSORS1C1, ENSG00000288587, MCCD1, RPL15P4, TNF, ABHD16A, VWA7, ENSG00000289637, ENSG00000285565, RNF5, GPSM3, LINC03219,
ENSG00000289559, HLA-DPA1, RNY4P10, PFDN6, MIR6834, SYNGAP1, ZBTB9, ENSG00000274259, ITPR3, RPS10, RPS10-NUDT3, ILRUN, ILRUN-AS1, DINOL, PI16, GLO1, FOXP4, FOXP4-AS1, ENSG00000223946, RRP36, LRRC73, TMEM63B, MRPL14, SLC29A1, CDC5L,
TNFRSF21, PKHD1, ENSG00000216775, TMEM14A, ELOVL5, SACK1B, BEND6, ENSG00000218617, AL135905.1, LOC128125822, PHF3, LMBRD1, SMAP1, OGFRL1, KCNQ5, KHDC1-AS1, ENSG00000243501, DDX43, CDC50A, TMEM30A-DT, IRAK1BP1, LCA5, AL391840.3, SH3BGRL2, CEP162,
NT5E, RNGTT, ENSG00000289931, PNRC1-DT, SRSF12, ENSG00000228124, BACH2, ENSG00000260271, FBXL4, USP45, TSTD3P, ASCC3, ENSG00000260000, RTN4IP1, QRSL1, AFG1L, MICAL1, ZBTB24, ZBTB24-DT, SLC16A10, FYN, LINC02880, FRK, NT5DC1, LOC124901385,
MCM9, AL137009.1, RNF217, RNF217-AS1, TPD52L1, ARHGAP18, CCN2, LINC01013, MYB, LOC124901407, MAP7, NHSL1, LOC124900217, HECA, AL031772.1, ADGRG6, AIG1, PHACTR2, STX11, SASH1, ZC3H12D, RAET1G, ULBP1, RAET1K, SNX9,
SERAC1, GTF2H5, LPAL2, AGPAT4, ENSG00000261420, RNASET2, ENSG00000249141, AL353747.2, AFDN, LINC01558, AL606970.1, PDCD2, LOC105375118, SUN1, ADAP1, ZFAND2A-DT, ELFN1-AS1, IQCE, WIPI2, AC092171.4, AC006483.2, ZNF316, RPA3, UMAD1, ENSG00000283549,
TSPAN13, TOMM7, ENSG00000286703, SNHG26, HYCC1, IGF2BP3, LINC02981, TAX1BP1, TAX1BP1-AS1, PLEKHA8, ENSG00000290103, ENSG00000237004, KBTBD2, FKBP9, BBS9, LOC100421336, ENSG00000188185, TNS3, COBL, EGFR, ENSG00000280890, ENSG00000223475, ZNF713, ENSG00000249773, TPST1,
TYW1, TYW1B, GTF2IRD1, ENSG00000242073, POM121C, PMS2P3, HIP1, ENSG00000290729, TMEM60, AC003991.1, CFAP69, ENSG00000289836, FZD1, CDK6-AS1, TFPI2, ENSG00000234695, BET1, PON2, PDK4, SEM1, BRI3, NPTX2, ENSG00000288889, TRRAP, ZSCAN21,
COPS6, STAG3, GPC2, PMS2P1, ENSG00000272752, ENSG00000290682, ENSG00000289760, NYAP1, AC092849.3, AGFG2, ENSG00000237606, LINC02577, DLD, TMEM168, SMIM30, ENSG00000289630, FOXP2, CAV1, ENSG00000277583, ENSG00000273571, AASS, ENSG00000234418, IQUB, AC000372.1, IMPDH1,
HILPDA, HILPDA-AS1, ENSG00000273184, CALU, AHCYL2, MIR182, KLHDC10, BPGM, CALD1, TMEM140, STMP1, CREB3L2, KIAA1549, ZC3HAV1L, TBXAS1, HIPK2, AGK, AGK-DT, RNY1, GHET1, ZNF746, ZNF775, CDK5, FASTK, TMUB1,
GBX1, SMARCD3, AC005486.1, NUB1, ENSG00000239911, ENSG00000214106, CNPY1, LOC389602, MNX1, ENSG00000289418, DYNC2I1, CLN8-AS1, PRAG1, MFHAS1, MSRA, ENSG00000260093, AC034111.2, ENSG00000253695, PINX1, XKR6, LOC729732, ENSG00000284613, REEP4, BMP1, SLC39A14,
C8orf58, TNFRSF10D, AC107373.2, SCARA3, ELP3, SNORD13, PLPBP, LETM2, AC027702.1, ENSG00000253135, SNAI2, ENSG00000288761, LYPLA1, LYN, CA8, CHD7, TTPA, ARMC1, EYA1, STAU2, LOC124901966, MIR5708, PAG1, CA13, ENSG00000258256,
WWP1-AS1, RIPK2, PARAIL, NBN, LOC124906712, PDP1, GEM, TP53INP1, LAPTM4B, NIPAL2, OSR2, AC016877.3, ENSG00000253997, SYBU, LOC101927657, PVT1, PTK2, PTP4A3, ARC, LYNX1-SLURP2, LOC100310756, MROH6, PYCR3, GRINA, SPATC1,
ENSG00000271698, TMEM276, ARHGAP39, ZNF251, ZNF517, ENSG00000255530, DOCK8, AL158832.1, KANK1, RIC1, INCR1, DMAC1, PSIP1, CDKN2A, ELAVL2, TUSC1, NDUFB6, AQP3, NOL6, SUGT1P1, GALT, ENSG00000258728, IL11RA, LOC730098, AL162231.2,
ENSG00000261215, DNAJB5, DNAJB5-DT, ATOSB, RUSC2, MIR6853, HRCT1, ENSG00000291061, ZNG1E, KLF9, LINC01504, VPS13A, FRMD3, IDNK, KIF27, AGTPBP1, CTSL, CDK20, SPIN1, LOC124902204, SNORA84, MIR3651, FGD3, FAM120A, FAM120AOS,
TDRD7, AL512590.3, TMOD1, ANP32B, ANKS6, GALNT12, LOC124902229, TGFBR1, ZNF189, MRPL50, NIPSNAP3B, CT70, TXN, SVEP1, ECPAS, ZFP37, PRPF4, CDC26, ALAD, AL137024.1, STOM, PDCL, NEK6, GAPVD1, MAPKAP1,
ZBTB43, NIBAN2, PIP5KL1, NAIF1, PTGES2, PTGES2-DT, BBLN, SPTAN1, LOC101929270, ZER1, ENDOG, AL353803.4, C9orf78, USP20, TTF1, CFAP77, GTF3C5, LOC105376306, LOC101928384, ENSG00000238058, SNAPC4, AGPAT2, DIPK1B, TMEM141, ENSG00000272896,
ABCA2, SAPCD2, TPRN, TOR4A, BX255925.1, ZMYND19, CACNA1B-AS2, CD99, PNPLA4, MOSPD2, FANCB, REPS2, PHKA2, PDK3, TSPAN7, AF241728.2, MID1IP1, BCOR, CASK, KDM6A, CHST7, RP2, RNU6-1189P, NDUFB11, RBM10,
ZNF81, WDR13, WAS, PIM2, TFE3, MAGIX, TSPYL2, HSD17B10, PHF8, MAGED2, LAS1L, MIR223HG, SNX12, PCDH19, RPL36A, RPL36A-HNRNPH2, ARMCX5, ARMCX5-GPRASP2, MORF4L2, ENSG00000231154, TBC1D8B, ACSL4, ENSG00000289365, ALG13, LONRF3,
SEPTIN6, LAMP2, MCTS1, CHCHD2P1, XIAP, SMARCA1, MBNL3, HPRT1, MMGT1, IDS, HMGB3, VMA21, AF274853.1, NAA10, IRAK1, MIR718, GDI1, FUNDC2, VBP1, DDX3Y, LINC01409, ENSG00000291215, PERM1, ENSG00000217801, AL645608.8,
B3GALT6, MIR6726, INTS11, CPTP, DVL1, TMEM52, PEX10, THAP3, VAMP3, PER3, SLC2A5, LNCTAM34A, RBP7, PEX14, RN7SL614P, AL139423.2, KIAA2013, PLOD1, VPS13D, ENSG00000235084, ENSG00000237301, DDI2, FBLIM1, HSPB7, EPHA2,
SZRD1, CROCCP3, NBPF1, ATP13A2, ENSG00000288636, PADI2, OTUD3, AL139254.3, CDA, DDOST, ECE1, ALPL, MIR4684, LINC02800, SELENON, AUNIP, AL033528.2, CNKSR1, CRYBG2, DHDDS, ZDHHC18, FGR, XKR8, AL512288.1, TMEM200B,
AL137857.1, SDC3, FABP3, NHSL3, TRIM62, ZNF362, GJB4, ENSG00000236274, C1orf216, COL8A2, THRAP3, RRAGC, RRAGC-DT, TRIT1, MYCL, MIR30E, CITED4, SCMH1, SCMH1-DT, AC093151.8, MED8, SZT2, ARTN, CCDC24, ERI3,
TMEM53, ARMH1, HPDL, MMACHC, CCDC163, FAAH, ENSG00000291138, MOB3C, CYP4A11, TAL1, TTC39A, CC2D1B, ZYG11B, ECHDC2, ENSG00000230953, LRP8, ENSG00000225675, ENSG00000230138, NDC1, YIPF1, PARS2, PLPP3, PRKAA2, FYB2, OMA1,
AL035411.3, CYP2J2, CACHD1, GNG12-AS1, WLS, DEPDC1, DEPDC1-AS1, MSH4, PIGK, ENSG00000289212, MIGA1, RNA5SP21, PTGFR, IFI44, ADGRL2, TTLL7, ENSG00000271576, MCOLN2, BCL10, ENSG00000223653, AC092807.3, GBP2, LRRC8C, LRRC8C-DT, ENSG00000271949,
BARHL2, DIPK1A, ARHGAP29-AS1, ENSG00000235501, MIR137, CDC14A, SLC30A7, ENSG00000225938, AL355306.2, GPSM2, PSRC1, AMIGO1, KCNA2, CHI3L2, DENND2D, CTTNBP2NL, WNT2B, ENSG00000261595, MAGI3, SIKE1, SLC22A15, MAN1A2, NOTCH2, ENSG00000234571, RNVU1-26,
ENSG00000290121, GPHRA, NBPF25P, PDZK1, POLR3GL, ANKRD34A, ACP6, RNVU1-2, MIR6077, H2BC19P, H2AC18, ENSG00000290791, VPS45, ENSG00000285184, ENSG00000203804, ENSG00000289457, RN7SL600P, CERS2, PRUNE1, C1orf56, CGN, SNX27, RIIAD1, S100A16, S100A14,
MIR6737, ENSG00000285779, AQP10, EFNA3, THBS3, PKLR, ASH1L-AS1, SYT11, RIT1, KHDC4, MEX3A, SLC25A44, GLMP, CD1D, ACKR1, ENSG00000289484, IGSF8, PEX19, AL121985.1, LY9, ENSG00000228917, UFC1, AL590714.1, PPOX, ENSG00000290115,
TOMM40L, NR1I3, AL831711.1, ENSG00000289713, DDR2, HSD17B7, LMX1A, PRELID1P7, LOC101928565, BLZF1, NME7, KIFAP3, SRP14P4, PIGC, DARS2, CENPL, RASAL2, RASAL2-AS1, RALGPS2, ENSG00000273062, TOR1AIP2, MR1, CACNA1E, AL390856.1, LINC01686,
LAMC2, C1orf21, C1orf21-DT, CFH, ENSG00000289697, CFHR3, CFHR4, CFHR5, AC104461.1, KIF14, MROH3P, PHLDA3, PTPN7, ENSG00000234761, ENSG00000290909, PPFIA4, ENSG00000236035, AL592146.1, ENSG00000226330, TMCC2, MIR135B, SLC45A3, DYRK3, DYRK3-AS1, C4BPB,
ENSG00000237074, PLXNA2, ENSG00000259815, TRAF3IP3, IRF6, ENSG00000289700, AL356310.1, LPGAT1, AC092803.1, ENSG00000237980, PROX1-AS1, LYPLAL1, LYPLAL1-DT, BPNT1, ENAH, ENSG00000289602, LOC124904530, WNT9A, OBSCN-AS1, RNA5SP18, ENSG00000288862, GALNT2, TSNAX, TSNAX-DT, TSNAX-DISC1,
ENSG00000287856, MAP3K21, RNU4-77P, SLC35F3, ENSG00000286263, SNORA14B, B3GALNT2, ENSG00000229291, ERO1B, TFB2M, CNST, ENSG00000227671, ZNF496, ZNF496-DT, ENSG00000289728, LARP4B-DT, ADARB2, AL513303.1, MANCR, AKR1C2, U8, AKR1C4, AL355303.2, ENSG00000289897, UPF2,
SEC61A2, MINDY3, ST8SIA6, ENSG00000277563, KIAA1217, ENSG00000279029, AL590068.1, ZEB1, ARHGAP12, PARD3, FZD8, MIR4683, ZNF25, ZNF25-DT, ZNF37A, ENSG00000283930, RET, CSGALNACT2, CSGALNACT2-DT, RASSF4, TMEM72-AS1, AL353801.3, MSMB, BMS1P1, GDF10,
ARHGAP22, WDFY4, CHAT, CSTF2T, LOC102724768, CABCOCO1, ENSG00000289834, SLC25A16, ENSG00000235645, COL13A1, MACROH2A2, SGPL1, ENSG00000289738, VSIR, SPOCK2, ENSG00000231471, ENSG00000288559, PLAU, ENSG00000236797, ENSG00000272692, ENSG00000225652, DLG5, ENSG00000233871, ZMIZ1-AS1, MAT1A,
AL359195.1, PRXL2A, NRG3, WAPL, WAPL-DT, OPN4, ENSG00000289258, ATAD1, CFL1P1, RNLS, ENSG00000289952, LOC124902477, IFIT3, BTAF1, CYP26A1, SLC35G1, AL139124.1, CC2D2B, TLL2, TM9SF3, LOC112268065, AL355490.2, MIR4685, CNNM1, ABCC2,
BLOC1S2, PAX2, PDZD7, LBX1, POLL, DPCD, LINC03046, ELOVL3, MIR146B, ACTR1A, PDCD11, ATP5MK, ITPRIP, LOC105378482, ADRB1, HSPA12A, EMX2, LINC03036, DENND10, LINC02930, ENSG00000273767, BCCIP, UROS, DOCK1, CLRN3,
PTPRE, PWWP2B, ENSG00000226900, KNDC1, MIR202HG, FUOM, ENSG00000289568, AC136475.3, PTDSS2, HRAS, IRF7, DRD4, EPS8L2, AP006623.1, DUSP8, KRTAP5-AS1, RPL26P30, CD81-AS1, KCNQ1, SLC67A1-AS, OSBPL5, TRIM68, HBG2, HBE1, TRIM34,
FHIP1B, CNGA4, SMPD1, HPX, STK33, ENSG00000289518, ENSG00000289919, AC124276.1, MIR6124, ENSG00000253072, ENSG00000290957, ABCC8, SERGEF, SAA4, ENSG00000257043, NAV2, ENSG00000270607, ANO3, CCDC34, LGR4, LGR4-AS1, MPPED2, WT1-AS, CD59, C11orf96,
CD82, AC044839.2, FREY1, CREB3L1, KBTBD4, NDUFS3, PTPRJ, MIR3161, PRG3, SERPING1, GLYATL1, FAM111B, ENSG00000289635, AP002358.1, ENSG00000270929, AP000777.2, VWCE, TMEM216, SAXO4, LOC105369329, MYRF-AS1, INCENP, AP002793.1, ZBTB3, SNORD28,
SLC22A10, SLC22A9, PLAAT4, PLAAT2, PLAAT3, SPINDOC, RCOR2, DNAJC4, PLCB3, LOC102723878, CCDC88B, MIR7155, MAP4K2, CDC42BPG, ENSG00000270775, FRMD8, ENSG00000275948, AP000769.2, OVOL1, OVOL1-AS1, EFEMP2, CST6, AP006287.2, AP001107.3, BRD9P1,
CTSF, RBM4, AP001885.3, GRK2, RPS6KB2, PTPRCAP, CABP4, MIR6752, PITPNM1, ENSG00000260877, LINC02747, SHANK2-AS1, SHANK2, NADSYN1, LAMTOR1, CLPB, MIR4692, DNAJB13, AP001972.4, MOGAT2, TSKU, TSKU-AS1, CAPN5, ALG8, KCTD21-AS1,
GAB2, ENSG00000254699, ME3, TMEM135, SMCO4, AMOTL1, CWC15, KDM4D, KDM4E, PGR, ENSG00000282728, CEP126, ENSG00000281655, CASP4, CASP1, CARD18, MSANTD4, ATM, C11orf65, EXPH5, ENSG00000289465, ZC3H12C, POU2AF3, CFAP68, FDXACB1,
ENSG00000258529, DLAT, BCO2, NCAM1, ZBTB16, LNC-RHL1, IL10RA, TMPRSS4, MPZL3, PHLDB1, ENSG00000255239, UPK2, MCAM, USP2, GRIK4, MIR100HG, JHY, LOC124900305, ENSG00000229386, ENSG00000290695, ENSG00000255045, CCDC15, CCDC15-DT, EI24, RPUSD4,
SIRAL1, ENSG00000289398, ADAMTS15, NINJ2-AS1, WNK1, ENSG00000289832, TSPAN9, PARP11, TNFRSF1A, ACRBP, PIANP, CDCA3, ATN1, PTPN6, U47924.1, C1RL, C1RL-AS1, CLSTN3, AC018653.3, LOC100419928, ENSG00000290059, GDF3, FAM86FP, AC092745.5, ENSG00000214826,
LOC374443, MAGOHB, LINC02366, ENSG00000277705, LRP6, AC022276.1, H2AJ, ENSG00000289909, PIK3C2G, GYS2, KCNJ8, RASSF8, RASSF8-AS1, AC022509.4, MRPS35, ENSG00000256377, LINC00941, AC010198.1, DENND5B-AS1, ETFBKMT, ENSG00000256372, RPLP2P4, SYT10, VDR, AC121338.2,
RHEBL1, DHH-AS1, C1QL4, RACGAP1, TFCP2, POU6F1, GALNT6, AC025259.1, KRT80, AC068888.2, SPRYD3, SOAT2, MYG1, MYG1-AS1, PRR13, ENSG00000257379, TARBP2, ENSG00000273046, ENSG00000258086, AC079313.2, ENSG00000289854, NCKAP1L, RAB5B, STAT2, R3HDM2-DT,
INHBC, DTX3, ARHGEF25, AGAP2, ENSG00000257953, LINC03235, GIHCG, PPM1H, RXYLT1, ENSG00000288591, IRAK3, IL22, ENSG00000251301, SLC35E3, RAB3IP, RAB3IP-DT, KCNMB4, NAV3, ACSS3, LOC100420011, ENSG00000257252, PLXNC1, USP44, CCDC38, CFAP54,
ACTR6, NR1H4, UTP20, ARL1, AC063948.1, CHPT1, AC010205.1, IGF1, AC079174.1, MTERF2, ABTB3, ENSG00000257129, SELPLG, DAO, ENSG00000256262, IFT81, LINC02356, ALDH2, OAS2, ENSG00000257935, RBM19, TBX3-AS1, AC079384.2, LINC00173, TESC,
ENSG00000258285, SIRT4, POP5, CABP1-DT, ACADS, SPPL3, ENSG00000286493, HNF1A, C12orf43, OASL, KDM2B, ENSG00000286586, TMEM120B, HPD, CFAP251, BCL7A, MLXIP, B3GNT4, HIP1R, ENSG00000280381, LINC00939, LINC02826, PIWIL1, ENSG00000279283, AC137590.2,
ENSG00000280311, ZNF84, ZNF84-DT, MPHOSPH8, GJB6, IFT88, LOC105370103, AL161772.1, ENSG00000279135, RPSAP54, FGF9, ENSG00000289860, ENSG00000234685, ENSG00000262619, SACS, CPAP, NUP58, AL590787.1, USP12, RASL11A, LINC00543, KATNAL1, AL161893.1, ENSG00000289302, LINC02343,
MAB21L1, FREM2, MTRF1, ENSG00000226519, SMIM2-AS1, ENSG00000225727, SNORA31B, ZC3H13, CPB2-AS1, LRRC63, SUCLA2-AS1, KPNA3, AL136301.1, AL158195.1, TMEM272, ENSG00000285444, ENSG00000236044, ATP7B, ALG11, THSD1, CKAP2, CKAP2-DT, PCDH8, KLF12, LINC00347,
SLAIN1, MIR3665, GPR180, SOX21, SOX21-AS1, ENSG00000289887, DZIP1, GPR183, ZIC5, FGF14, TPP2, ENSG00000272274, AL161431.1, LINC03082, NAXD, NAXD-AS1, ARHGEF7-AS2, MCF2L, F10-AS2, GRTP1, ADPRHL1, DCUN1D2, SLC9D1, GAS6, GAS6-DT,
CDC16, TTC5, AL356019.1, TEP1, PIP4P1, METTL17, AL161668.4, ARHGEF40, CHD8, RBM23, ENSG00000237054, LOC105370705, BCL2L2, PPP1R3E, SLC22A17, NGDN, ZFHX2, DHRS4, DHRS4-AS1, PCK2, FITM1, PSME2, SDR39U1, ENSG00000258744, LINC02282,
AL133372.2, ENSG00000258474, ARHGAP5, ENSG00000258655, SNX6, PSMA6, RALGAPA1, SSTR1, CLEC14A, LOC112268136, MIS18BP1, ENSG00000258568, VCPKMT, AL133485.3, PYGL, ENSG00000258537, ERO1A, STYX, DDHD1-DT, AL365295.1, LOC124903317, CDKN3, CNIH1, SOCS4, WDHD1,
LINC00216, DAAM1, LRRC9, C14orf39, SIX1, CDC50B, ESR2, AL161756.1, ENSG00000289290, SPTB, ENSG00000288779, MIR4706, RDH11, AL391262.1, TTC9, TTC9-DT, ENSG00000259115, PCNX1, AC004825.2, AC004817.1, ENSG00000252839, ENSG00000258376, AC005280.1, ACOT1, ACOT6,
DNAL1, MIR4505, MIDEAS-AS1, AC005519.1, NPC2, ISCA2, FCF1, AREL1, ZC2HC1C, LINC01629, LINC02289, NRXN3, CEP128, ENSG00000284959, AL136040.2, FLRT2, FLRT2-AS1, ZC3H14, AL096869.3, ENSG00000287663, LINC02321, DGLUCY, CCDC88C, LGMN, SERPINA1,
ENSG00000289541, SYNE3, SYNE3-AS1, C14orf132, AK7, LOC105370645, BCL11B, AL132711.1, LINC02285, LOC124903386, DYNC1H1, TRAF3, ENSG00000270705, AL161669.3, CKB, AL132712.1, C14orf180, LINC02280, AL583722.2, CEP170B, BTBD6, IGHJ6, IGHJ3P, IGHJ4, IGHJ5,
IGHJ3, IGHVIII-38-1, ENSG00000259905, APBA2, NSMCE3, EMC4, SLC12A6, GOLGA8A, GJD2, GJD2-DT, AC078909.1, ENSG00000288808, ENSG00000175779, ENSG00000137843, IVD, BAHD1, RHOV, ENSG00000274798, CHAC1, TYRO3, CDAN1, AC051619.7, GATM, DMXL2, AC026770.1,
RNU6-90P, BCL2L10, MYO5A, LOC101928499, ZNF280D, CGNL1, POLR2M, GTF2A2, DAPK2, CSNK1G1, PCLAF, ENSG00000259316, PIF1, PARP16, ENSG00000289992, MAP2K5, MAP2K5-DT, RNU6-1, THSD4, CT62, MYO9A, SENP8, ENSG00000260469, AC023300.1, COMMD4,
LOC101929408, ISL2, SCAPER, TSPAN3, LINGO1, LINGO1-AS1, HYKK, RASGRF1, ANKRD34C, ARNT2-DT, ABHD17C, ENSG00000284709, ENSG00000228141, ENSG00000260608, SH3GL3, UBE2Q2P1, LINC00933, ENSG00000254779, LOC105370947, ENSG00000291159, ISG20, POLGARF, MIR9-3, ARPIN, ARPIN-AP3S2,
ZNF710, TTLL13, ENSG00000261147, CRTC3, AC021422.1, LINC01585, BLM, CRTC3-AS1, FURIN, AC106028.2, AC106028.4, MIR1469, ENSG00000291301, ENSG00000259424, LUNAR1, SYNM, ENSG00000259475, SPATA41, ENSG00000259579, LRRK1, HBM, PGAP6, RPL23AP5, AL023881.1, PIGQ,
ENSG00000282907, ENSG00000279255, Z97653.1, LMF1, SOX8, CEROX1, ENSG00000260702, TELO2, MAPK8IP3, SYNGR3, AC005606.2, PKD1-AS1, ABCA17P, ABCA3, TEDC2-AS1, PDPK1, PRSS30P, AC004233.3, AC004233.2, LOC124900372, CREBBP, PAM16, ROGDI, ABAT, TMEM186,
USP7, ENSG00000280153, LITAF, ENSG00000262801, ERCC4, AC130650.2, MIR193BHG, PARN, PDXDC1, BMERB1, TMC7, KNOP1, LOC107984888, ABCA15P, ENSG00000258186, PDZD9, CDR2, CDR2-DT, AC133552.5, AC109449.1, APOBR, IL27, SULT1A1, ATP2A1, ATP2A1-AS1,
CD19, ENSG00000289080, ENSG00000281348, ENSG00000247735, GDPD3, ENSG00000260678, ZNF843, AC074050.2, CLUHP3, LOC105371200, TP53TG3GP, NETO2, SIAH1, ENSG00000260347, CBLN1, SYNAGE, ADCY7, LOC124903770, LINC02128, SALL1, ENSG00000261047, CHD9NB, AC018553.2, IRX3, ENSG00000245694
